Organism: Xenopus tropicalis
Source: Alliance of Genome Resources disease annotations
Evidence codes: IEA electronic annotation

Associated genes (2):
- ak9 (adenylate kinase 9): implicated via orthology, IEA based on Ak9 (Mmu)
- cfap43 (cilia and flagella associated protein 43): implicated via orthology, IEA based on Cfap43 (Mmu)

Disease: normal pressure hydrocephalus
A communicating hydrocephalus characterized by normal cerebrospinal fluid pressure, gait instability, cognitive decline, and impaired bladder control. Onset is usually in late adulthood.
Identifier: DOID:1572
Synonyms: Hakim's syndrome; Hakim syndrome; low pressure hydrocephalus; NPH; NPH (normal pressure hydrocephalus)
Parent terms: is a hydrocephalus; is a communicating hydrocephalus
Child terms with annotated genes: normal pressure hydrocephalus 1 (1)
